Organism: Homo sapiens
Source: ChEA3 tissue library, other lower GI
Content: genes co-expressed with the factor in samples of this tissue

Co-expressed genes (300):
PCDHGC3, MARVELD1, EFEMP2, NDN, P3H3, EBF4, ADAMTS7, MEIS3, PTMS, GYPC, EVA1B, STMN3, CMTM3, MAGED4B, TGFB1I1, LRP3, NRXN2, NXN, GPC1, OAF, ZNF703, C1QTNF5, FGD1, SCARF2, SCARA3,
RAB3IL1, BMP1, CBX6, ISLR, PDLIM7, NUMBL, FXYD6, AEBP1, KCTD17, NAB2, CLEC11A, CYGB, FZD2, SIX5, KIF26A, APBB1, AHDC1, ZNF580, SMARCD3, THY1, PALM, BRF2, RAB34, LY6E, CLIP3,
COPZ2, EFS, BIN1, MRGPRF, PLD3, MXD4, TMEM119, PCBP4, IFFO1, PDLIM4, EMP3, AP2A1, FSCN1, IQSEC1, GLIPR2, DBN1, FMOD, SYNGR1, CPZ, NT5DC2, PPP1R14A, RARRES2, PTH1R, TBX2, F10,
MFAP2, SMO, NOTCH3, SSBP4, COL1A1, SLC22A17, BGN, RTL8C, DTX1, ZNF358, CTSF, C1QTNF1, OSBPL5, OLFML3, FBXO17, BOK, GNL1, RARG, RAMP1, CDIP1, CCDC85B, CDK4, BMERB1, PLPPR2, USP11,
LRRC4B, SOX12, GPSM1, GAMT, SMARCB1, PLAC9, PNMA6A, SRRM3, B4GALNT4, VEGFB, PRKACA, SERPINH1, TAFA5, ZYX, TMEM204, MGP, TMEM59L, CDC42EP1, IGFBP2, SAMD11, EIF3F, SYDE1, FOXL2, GPR153, MAGED2,
LIMD2, KANK2, PMEPA1, MXRA8, WNT4, RTL5, TCF7L1, HSPA12B, TSPAN4, CCDC102A, KLHDC8B, MMP17, SH3GL1, LTBP3, ADGRL1, B4GALT2, NRM, ATP1B2, OLFM2, TMEM256-PLSCR3, CDC42EP2, CD248, CHST14, GPX7, PNMA8B,
ANXA6, COX7A1, ADRA2C, LHPP, NLRP1, C1QTNF2, SHC2, CRABP2, PCGF2, SPON2, TNFSF12, PDE4A, EHD2, RTN2, RBPMS, CLIP2, DLGAP4, TUBB6, ESPNL, MAP7D3, IFITM1, CCDC28B, TSPAN9, CD99L2, SNAP47,
TRIP6, RUSC2, LOXL1, SLC2A8, CNTFR, NES, PKIG, ZNF362, EEFSEC, ECM1, TEAD2, PLPP1, KLHL22, IFI27L2, NSMF, HAAO, FXYD1, MDGA1, FBLN7, RTN4R, CAVIN3, HOXA10, DAGLA, NACAD, ANGPTL2,
POMGNT2, EFNB3, SERPINF1, B4GAT1, TCF3, RBP1, TMEM158, NEFM, TSC22D4, TP53, CYP21A2, PACS1, SIGMAR1, TCEA2, LINC02572, TUBG2, PRAF2, FAM53B, ZNF385A, RP11-231P20.6, NAT14, ARHGEF40, SV2A, PACSIN3, SELENOM,
GLIS2, NR2F1, PIANP, HOXD11, PDLIM2, DTX3, ADISSP, A1BG, PSD, GNAI2, OTUD5, SLC15A3, SNHG32, ACP5, GPX8, PBXIP1, TOP1MT, C11orf24, FBLIM1, MAPK12, CAMK1, DCTD, APOE, C11orf68, ADGRA2,
SRM, HAND2, TPM2, NCKAP5L, NFATC4, ARID5A, CCDC106, HHIPL1, RPS8, BCORL1, CDKN2C, UBXN6, HSD17B14, ZCCHC24, ANKRD13B, MAGEH1, IFITM3, PRCC, PTN, CD99, CHPF2, CIZ1, DDAH2, CYB5R3, NT5C3B,
TWIST2, BTBD2, APEX1, SORBS3, TREH, DPYSL4, SLC12A4, CUEDC2, HTRA1, DAXX, ELFN1, TBKBP1, GRINA, FAH, NENF, CENPO, SNX8, PLEKHA4, FOXS1, LRPAP1, DCTN1, PKN1, ZNF853, ADCY5, MLF2

Transcription factor: HIC1 (HIC ZBTB transcriptional repressor 1)
